COG8-CDG
Homo sapiens, Orphanet rare diseases and associated genes

The CDG (Congenital Disorders of Glycosylation) syndromes are a group of autosomal recessive disorders affecting glycoprotein synthesis. CDG syndrome type IIh is characterised by severe psychomotor retardation, failure to thrive and intolerance to wheat and dairy products.

Identifier: ORPHA:95428
Parent terms: is a Defect in conserved oligomeric Golgi complex; is a Congenital disorder of glycosylation with epilepsy as a major feature; is a Rare syndromic intellectual disability without multiple congenital anomalies/dysmorphic syndrome

Associated genes (1):
- COG8 (component of oligomeric golgi complex 8): disease-causing germline mutation(s), PMID:17331980
